Transcription factor: LEF1 (lymphoid enhancer binding factor 1)
Species: Homo sapiens
Database: ChEA3 tissue library, skin
Content: genes co-expressed with the factor in samples of this tissue

Co-expressed genes (300):
TRAV8-3, GARIN3, TRBV19, CD247, SH2D1A, TRAV8-4, RP11-379I19.2, TRGC1, NCR3, CYTH1, RP11-142I2.1, CLECL1, KIR2DS2, MYO7A, PDCD1, SLA, TEX13D, KIR3DL2, TRAV8-2, SCML4, TRGJ1, TRGJ2, MTND1P30, TRAJ6, CD52,
TRAT1, SORL1, MTCO2P33, TRAJ7, BTLA, RNF19A, P2RY8, TENM1, FYB1, CTB-133G6.1, TRBJ1-2, SPINK14, CD3D, TRAJ5, IKZF2, GPRIN3, ANKRD44, MEOX1, AC018717.2, TIMD4, SPTBN5, RP1-153P14.3, TRAJ4, AC019185.2, PTPRC,
IGSF9B, CD84, TMC8, EVL, NRROS, RASAL3, CD3E, SASH3, TRBC2, TRGJP2, CD28, CCR7, P2RY10, GPR174, TRGJP, RP11-223J15.2, RASGRP2, SKAP1, TRAC, IL16, ZNF831, GPR183, CD40LG, AC013264.1, MLC1,
ITK, RAB37, TRAJ2, CCR6, TESPA1, TNFSF8, GIMAP7, IL6R, PLCL2, CELF2, TBC1D10C, PTH2R, PEBP1P3, IL2RG, TRAJ1, PRKCH, TRAJ3, PTPRCAP, TRBJ1-3, SESN1, CYFIP2, ANK1, TRGV2, TRAF3IP3, TRGC2,
PTPN7, GIMAP4, GPR155, CD69, CLEC2D, CD48, NFATC2, ICOS, WBP1LP1, WSCD2, MBP, CCR8, DOCK8, TRGV10, TRAJ8, RCSD1, CD5, AKNA, TNFRSF4, CTD-2275D10.2, ITGB2, UBASH3A, GPR52, CEP85L, OXNAD1,
FAM78A, MYO1G, HIGD1AP6, LAT, FGD3, LDLRAD4, TRBJ1-4, ZAP70, TNFSF14, ATM, PIK3CG, RP11-241M13.2, MYO18B, NCKAP1L, MYO1F, RP11-174C7.3, CARMIL2, SPN, TMC6, MLLT6, CORO1A, ATP5MC2P3, UNC13D, TRBV18, ITGAL,
LTB, EVI2B, TRBJ1-5, CCDC88C, RNF125, LCP2, HDAC9, TRGV6, CD200R1, TRGJP1, TRGV4, BIN2, CD53, ARHGDIB, CTHRC1P1, PSTPIP1, PGGHG, TRBJ1-6, CD2, ARHGAP4, LIMD2, VAV1, ITPR1, TRAJ9, ANTXRLP1,
RASGRP1, TRIB2, TRAJ10, STAM, ARHGAP25, CD4, SEMA4D, BIRC3, TCF7, DOCK2, TRBJ2-6, RRN3P2, RABGAP1L, GVINP1, DGKA, PARVG, NLRC5, RNASET2, IL21R, CDC14A, TNFRSF25, CSF2RB, ETS1, ARHGAP30, BATF,
INPP4B, PLCB2, MAF, ZBTB37, SFMBT2, STK10, HPGDS, BCL2, NFATC3, CD226, WIPF1, RP11-558F24.2, TRGV1, ARHGEF6, MAP3K1, RBM43P1, KIR3DS1, RESF1, IKBKB, CXorf65, ITPKB, ARHGAP45, HMGN1P16, LCP1, RIMBP3,
AKAP13, HELB, FKBP5, CCNL2P1, HCLS1, SSH2, IQCF2, SESN3, SLAMF1, MSI2, SNX20, RNF213, TNFAIP8, LY75, NLRC3, CARD8, KRT8P34, DENND1C, KLHL6, RASSF2, IL27RA, ITM2A, FLT3, UTRN, HERC1,
WAS, FERMT3, SIT1, CARINH, TBXAS1, GIMAP6, IRF4, PPP1R16B, DENND11, RORA, IRF8, PTPN6, FLI1, CDC42SE2, LONRF2, GIT2, RNF166, RPL23AP22, COX6CP17, FMNL1, MYB, TIAM1, ZMAT1, TANC1, TAGAP,
OR2A1, CCL19, IRAG2, KLRB1, DLEU1, CASD1, ENTPD1, AC019185.3, ANKRD30BL, RASSF5, ARHGAP15, ST6GAL1, SYNE3, CFC1, CD6, GIMAP5, SLCO2B1, PRKCB, TARBP1, TAS2R41, HLA-DQA1, ELK4, ITGB7, KAT6A, MED13
